Factor: SSRP1 (structure specific recognition protein 1)
Species: Homo sapiens
Database: ChIP-Atlas target genes
Method: ChIP-seq peaks within 1 kb of the transcription start site, averaged over public experiments; at most 1,000 genes are listed

Genes ranked by mean peak score (1000):
MTRNR2L2, MTRNR2L8, FLOT1, CARS2, IER3, NUCKS1, H3C15, H3C14, H2BC5, H4C15, H4C14, H1-4, H1-2, RFX1, CFAP418, PPP6R3, ACY3, RGPD2, RGPD1, H4C3, GSTA4, WDR74, KISS1, RAP2A, HPCAL1,
H2BC21, H2AC20, C2CD2, SIRT4, H2AC21, H3C3, ERRFI1, H2BC12, H2AC12, H2AC19, H2AC18, CCDC107, RNASE4, ANG, ZC3H10, H3C2, H4C2, RSRP1, HMGN4, UBE2QL1, LUC7L2, RAB11B, H4C11, C12orf57, CALN1,
ING1, TTI2, GSDMD, LGR6, NDUFS7, SECISBP2, CLUL1, H4C1, H3C1, SEPTIN2, HDLBP, TRPC1, H2AC11, TFDP1, H3-3B, FRMD1, POLR3E, H2BC11, POLG, METTL26, MSH4, OARD1, NFYA, POLDIP3, ZNG1E,
ZNG1C, TSEN34, MBOAT7, H2BC4, NCDN, KIAA0319L, H2AC6, DNAJB4, DPP9, BRMS1L, DNAJA1, APTX, LOC730098, STX16, MEPCE, SDCCAG8, CEP170, C1orf174, KRABD2, CSDE1, TMEM259, CALM2, ISOC2, PRMT2, H4C8,
FMC1-LUC7L2, FMC1, CCN1, PRLH, CPN2, QTGAL, SLC27A4, H3C13, H2BC18, RABGGTA, EIF4A2, TNFSF14, MTF2, H4C12, THOC6, IKZF4, HCFC1R1, ASXL1, SP3, FBXO31, ZFP91, LPXN, H3C10, POLG2, NPAS4,
SLC12A5, C18orf32, DCT, PARP2, PTPA, CRAT, H2AC4, HNRNPH1, ZNG1F, TSPAN31, DVL2, TEF, TMEM204, ZNF384, CD7, H2BC15, H2AC15, KATNAL1, GPSM3, TUBB4B, KDM3B, SPOP, KMT2E, SERPINI1, PDCD10,
VPS37B, RGL2, LTA4H, NCOA7, BNIP1, WDR7, TCP1, MRPL18, TRA2B, RAP2B, EEF1A1, ZCWPW1, TANK, SRSF6, NRAS, SLC35H1, PRMT5, MRPL44, RFX3, PCNA, CBLL1, SP4, SETD5, KNL1, TLCD1,
SRSF2, MFSD11, KAT7, B4GAT1, KANSL1L, GMNN, MORF4L1, BCAR3, KLF6, RPS29, TIGD6, HMGXB3, PPIA, PHLDA1, KLF7, NEMF, FUT8, MTRNR2L9, HMGB1, SHF, USPL1, CCN2, C1RL, AKT1S1, SMC4,
SLC38A2, GTF2H2C, RBMS1, SPG21, SHOC2, BBIP1, H4C5, GTF2H2C_2, GPR137, GAGE2C, GAGE2B, GAGE2A, LRCH4, FBXO24, CD68, PGBD2, POLR3H, GABARAPL1, WDR18, ZNF524, FIZ1, INTS6, MLLT10, H2BC8, H2AC8,
B3GALT4, ZSWIM9, VEZF1, MXI1, LIG1, CHRNA7, MAT2A, TBC1D17, ZBTB38, SLF2, TMSB10, SKAP2, DMAP1, ZNF687, FNDC11, WDR13, SPATC1L, SLX1B, SLX1A, BOLA2B, BOLA2, PRPF40A, H2BC3, GSTO2, ATP2C1,
ERCC1, NBN, SACM1L, RNF225, H2BC14, H2AC14, PPP2R5C, CCDC187, NPEPL1, HNRNPU, GSK3B, TIA1, TCAF2, DEAF1, ADNP, EFNB2, THAP10, LRRC49, CSKMT, C11orf98, TRIP12, NABP1, FBXO36, CSF2RA, ILF2,
ARL6IP6, STMN1, WDR36, TIMM21, HDAC7, FBXO15, MYCBP2, CCNL1, VANGL1, RAB7B, RPL41, MNAT1, EED, TUBA1B, JCAD, MBNL1, TDRD7, HEXIM1, POMT2, GSTZ1, CETN3, DR1, AIG1, CCNH, ZNF24,
PLCXD1, ZNF653, PRMT1, RASGRF2, NUF2, DDX5, SNX32, CCDC91, SLC39A4, ARRDC3, HMGA2, ZC3H15, CTNNB1, RNF213, RAET1E, C2, ARHGAP29, ZNF76, TMEM243, GPBP1L1, MXRA8, EIF4B, CAMSAP2, GABPB2, ZBTB12,
WBP4, ELF1, THNSL1, H4C16, USP3, GCLM, GLS, TXNL4A, YY1, USF3, RBM45, DUS3L, RDH14, MOV10, RARS1, CATSPERG, PPP2CA, SMARCC2, HNRNPA2B1, CBX3, PANK1, NUFIP2, MED23, RHOB, RPS7,
LNPEP, DNAJB14, ZNF34, TRIP4, XKR7, PLPPR1, H2BC12L, TPM1, HMGN2, ERGIC3, DNAJC18, CNOT1, SLC16A1, CIMAP1D, ATXN2L, GADD45B, CREBRF, USP33, CHUK, RBFA, PDE4A, MRPL53, GPSM1, FAM162A, MIX23,
NR1H2, CCNI, ZBTB37, SRCAP, LOC730183, ATP1A1, ERCC5, SUMF2, BOLA2-SMG1P6, HSP90AB1, ABCD3, PLK2, CDK5RAP1, INTS12, GSTCD, CCDC90B, RAD54L2, TEFM, MATCAP2, ANLN, POLR1D, LNX2, GALNT9, SIN3A, NEGR1,
NFKB2, COX7C, NME1-NME2, NME1, IQSEC3, ASPM, HACL2, ST7L, CAPZA1, IFT80, NUTM2E, GPN1, CRB1, CCDC121, LPAR6, KPNB1, JPH1, RBKS, BABAM2, SNAPC5, KBTBD6, SLC25A28, COX16, YPEL5, PAICS,
NFYC, H2BC13, H2AC13, RTN4, ADGRG1, MRPS18B, FRA10AC1, GDF15, FBXL5, RBM12, CPNE1, NDUFAF1, SRSF7, NKIRAS1, CCDC88A, GADD45A, ZC3H6, EIF4A1, BZW1, MCL1, TRA2A, ZNF692, EMSY, DHRS2, MCM9,
UBB, MRPL40, HIRA, FANK1, ASGR2, RAB11A, NRL, LENG9, PPP1R3D, FAM217B, EIF1, CCT2, WDR6, TNPO1, POU2F3, ALOXE3, ERGIC2, GPX1, PLEKHM3, TOB1, TMEM248, NCAPD2, MRPL51, CCDC85B, ANKRD12,
NAT10, RPS6KA5, DGLUCY, SCAND1, DCP1A, ATXN1, TEDC1, COMMD2, TWF2, TFB1M, GAPDH, RBBP5, ARL4A, WASL, ADK, ZNF140, TACO1, SLC39A10, AKT3, MVK, SFR1, MYNN, DAZAP2, CCDC71L, ASB13,
MZF1, ZBTB2, PAN3, ZFP1, SKIC2, NELFE, NUDCD2, HMMR, SLC39A6, FBXO5, ZNF565, ZNF146, MYLIP, C3orf70, PPAT, TRIQK, H2AZ1, OR52D1, CYB5R4, PCBP2, DDX18, PHTF1, CCNG1, SKIL, NAA50,
PDP1, RIPK2, CYP51A1, DSTYK, CMAS, CCDC80, NUDT15, LOC390877, GTF2F1, RAB40B, KAT6B, RPL36, PPIP5K2, GIN1, ATP5F1E, RAB11FIP2, BCLAF1, RICTOR, HDAC4, STAT6, PRR3, GNL1, FBXL19, ATF2, POU2F1,
DIPK2A, SLC25A21, DDA1, RABEP2, ADSS2, LZTS3, PURA, SLC25A25, NAIF1, IFRD1, SACK1E, ZBTB4, POLR2A, PHF14, FBXL17, CEP152, UBE2E3, PTDSS1, MRPL3, DLG1, YWHAZ, SDCBP2, TMEM230, DPYD, RHBDF1,
NFE2L2, SLFN12, FAM131A, ELF2, JADE2, WNK4, SDR39U1, SCFD1, NPM1, ORAI3, DGKH, ZNF274, TRIM44, SLC39A3, UGP2, FER, EIF5A2, USP9X, MRPL39, GTF2H5, SOCS1, STX18, RNF145, MET, SCNM1,
LYSMD1, WIZ, SSH1, PCGF5, UACA, PAIP2, ADGRB2, WHR1, DXO, TAS1R3, SURF6, PCK2, GTF2A1, BCL7B, SCRIB, MDP1, C6orf62, MAGEF1, LRRC59, HEATR5B, GPATCH11, CCNC, TDRD3, ROCK2, OPA1,
H2BC17, H2AC17, ALKBH7, NAB1, BASP1, SQSTM1, SPATA9, RHOBTB3, NDUFB4, ATF4, ANKRD28, PRR12, IMMT, SEPTIN5, L3HYPDH, JKAMP, BTG1, RAB5A, EFHB, GLCCI1, ZBTB20, YBX3, GATAD1, ARL6IP1, SRSF1,
SIRT5, GTF2H2, HSPA6, SLC45A2, ALG10B, UGT2B10, CDK19, WDR11, DBNL, TSC22D1, STK17A, MKRN3, FAF1, ITPRID2, TRMT112, SPDL1, PPP1R13L, POLR1G, ETNK1, CASP7, MIB2, BRD10, EPS15, RBM22, IRF9,
HMGB2, DHRS13, LRIF1, FAM227B, DTWD1, CHMP4B, CFAP410, TMEM242, SF3B6, RPL22L1, KBTBD7, FAM228B, PEX39, ACY1, JMJD1C, TRDMT1, NUP107, LOX, DDX42, CCDC47, ZBTB14, SCN5A, EEF1AKMT4-ECE2, EEF1AKMT4, CEP192,
ALG3, NIPAL1, CNGA1, ZNF672, MEX3B, COX18, PCID2, CUL4A, MRPS30, HIVEP2, C17orf75, SLC6A15, DNAJC10, ATP5MC3, CD300A, NR1D2, NFIB, ZNF260, NCKAP1, XPO1, ZAR1L, BRCA2, ZNF527, C10orf88, CSTF1,
AURKA, ZNF337, UCKL1, PPIL4, EIF3C, ARF6, UBE2L3, FTL, CNNM2, LRFN1, DNAJC25-GNG10, DNAJC25, MAP2K3, SAV1, TRAF3, HNRNPA0, PPEF1, FARP2, ZNF555, SERPINB8, SRSF5, SHC1, MTIF2, MTHFD2, CKS1B,
OR51I2, H2BC6, SELENOT, DNAJC19, CCDC18, ANO10, ABHD5, TXN2, SCAMP1, PDE4DIP, ATP6V1A, LYSMD3, TNFAIP8, SLC44A1, POP7, MAP4K2, S100A13, H2BC26, H2AC25, CHTOP, PEX3, ADAT2, CEP72, MPC2, LDAH,
ITPKC, DNAJC9, DCAF6, COQ8B, PODXL2, ZNF281, CCDC112, CSTF2T, SGSM3, FBXO33, DHCR7, GPR137C, TBC1D19, SPART, HBP1, ITSN1, CRYZL1, FAM174C, CNOT2, GART, TGFBR2, FZD1, CSNK2A1, G3BP1, EML4,
MRPS18C, HELQ, SPG11, RNF19A, DCAF10, ARSB, WDFY2, TRIM39, PTBP2, PRDX5, ZNF217, CCDC59, LRP10, DDX3X, SUN2, RUMY1, UTP3, DMTF1, IPO4, EDEM2, TES, GPN2, CBLB, TDP1, BUB3,
FBXL3, HMGA1, UTP23, TUFT1, TUBGCP3, TIMMDC1, SRGAP2, SLC25A6, SF3A3, THUMPD1, PEX2, CD58, CELSR3, ASPH, RPL15, MTRF1L, CEP120, KDM3A, FBXO46, RNF13, RASA3, ZKSCAN2, TPT1, PCTP, SYNCRIP,
RNF6, TTC32, IFT56, PEX5, LARP1, DTX4, WDR48, SCN11A, H3C4, DUSP14, SPTSSA, FAM43A, GMPS, STAT3, GTF3C3, ATP2B1, AP1G2, FIGN, RPS27A, MAPK1IP1L, CLHC1, MIER1, MAP1B, MAGI3, ID1,
RPL21, LSM5, MTERF3, KANSL1, ACTA2, ZNF770, CIC, MOCS2, MMADHC, SAR1B, CRH, AP3S2, TMTC2, SSH2, SPTBN4, COPS7B, BZW2, BLVRB, ANKMY2, RALGDS, SMARCD2, PHF12, NUP54, FBXO4, DARS1,
MYL12A, CEP70, UBE2Z, NUP62, IL4I1, ATF5, PRKRIP1, FRG1, SERP1, NUCLEOLIN, LRP2BP, EIF2A, C8orf88, ANKRD37, HSPA1L, HSPA1A, CPXM1, ZC3H11A, SNAP25, NCOA2, PSMG1, PPP3R1, RCBTB2, TXNDC16, TIPARP,
ITGB2, IMPA1, DRG2, DDAH2, FJX1, TMEM114, TSLIG3B, PRKRA, POLR2J3, PJVK, WDR77, SAXO1, RRAGA, ATP5PB, SSBP1, PFN2, ARHGAP5, AGO3, RBMXL1, KYAT3, IGF2BP2, HNRNPUL1, DCAF11, TMED5, CD47,
ZSCAN22, BCL10, SPSB1, OR51Q1, NDUFAF5, ESF1, DDX1, RWDD3, SLC30A7, ZMPSTE24, PPP1R9B, PPM1A, GLIS2, SNRPB2, SLC7A11, SLC25A24, NXT1, ZNF184, MEF2A, KPNA4, AARS2, STK40, RAB5B, HNRNPH3, EIF2D,
POLR1H, SLC35G2, MIS12, DERL2, COBLL1, POLR2J, IL11RA, SH3TC1, ZNF583, THAP5, NFIX, RNF44, PNISR, LMNB1, GPATCH2L, CORO1C, WDR24, HNRNPA1L2, CCDC14, BACH1, MARS2, CHGB, PITRM1, CALM1, PCLO
